Cell type: Progenitor cell, Cerebellum, Childhood Cerebellar Tumor
Species: Mus musculus
Database: CellMarker 2.0
Cell Ontology: CL:0011026
Papers: Childhood cerebellar tumours mirror conserved fetal transcriptional programs. Nature 2019 (PMID 31043743)
Tissue: Cerebellum
Condition: Childhood Cerebellar Tumor

Marker genes (7):
- Atoh1 (atonal bHLH transcription factor 1): experiment (PMID 31043743)
- Calb1 (calbindin 1): experiment (PMID 31043743)
- Fabp7 (fatty acid binding protein 7, brain): experiment (PMID 31043743)
- Gdf10 (growth differentiation factor 10): experiment (PMID 31043743)
- Olig1 (oligodendrocyte transcription factor 1): experiment (PMID 31043743)
- Pax2 (paired box 2): experiment (PMID 31043743)
- Ptf1a (pancreas specific transcription factor, 1a): experiment (PMID 31043743)
